Pathway: Warfarin Action Pathway
Species: Rattus norvegicus
Database: SMPDB, Enrichment Map gene sets
Identifier: SMP0000268
Note: members projected from human orthologs

Genes (18):
- Col1a1 (collagen type I alpha 1 chain)
- F10 (coagulation factor X)
- F12 (coagulation factor XII)
- F13a1 (coagulation factor XIII A1 chain)
- F13b (coagulation factor XIII B chain)
- F2 (coagulation factor II, thrombin)
- F3 (coagulation factor III, tissue factor)
- F7 (coagulation factor VII)
- F8 (coagulation factor VIII)
- F9 (coagulation factor IX)
- Fga (fibrinogen alpha chain)
- Fgb (fibrinogen beta chain)
- Fgg (fibrinogen gamma chain)
- Ggcx (gamma-glutamyl carboxylase)
- Klkb1 (kallikrein B1)
- Plat (plasminogen activator, tissue type)
- Plg (plasminogen)
- Vkorc1 (vitamin K epoxide reductase complex, subunit 1)
